# stomatitis

Organism: Homo sapiens
Source: Harmonizome dataset GeneRIF Biological Term Annotations
Set type: biological term
Association: gene-biological term associations from literature-supported statements describing functions of genes
Measurement: association by literature curation

Genes (44):
- ACE (angiotensin I converting enzyme)
- ADAR (adenosine deaminase RNA specific)
- BST2 (bone marrow stromal cell antigen 2)
- CD46 (CD46 molecule)
- CD55 (CD55 molecule (Cromer blood group))
- CENPW (centromere protein W)
- EIF4E (eukaryotic translation initiation factor 4E)
- EIF4G1 (eukaryotic translation initiation factor 4 gamma 1)
- FCGR1A (Fc gamma receptor Ia)
- HNRNPK (heterogeneous nuclear ribonucleoprotein K)
- HSP90B1 (heat shock protein 90 beta family member 1)
- IFI35 (interferon induced protein 35)
- IFITM3 (interferon induced transmembrane protein 3)
- IFNAR1 (interferon alpha and beta receptor subunit 1)
- IFNG (interferon gamma)
- IKBKE (inhibitor of nuclear factor kappa B kinase subunit epsilon)
- IL1A (interleukin 1 alpha)
- IL1B (interleukin 1 beta)
- IL32 (interleukin 32)
- IL4 (interleukin 4)
- IL6 (interleukin 6)
- IRF7 (interferon regulatory factor 7)
- ISG15 (ISG15 ubiquitin like modifier)
- ITGAE (integrin subunit alpha E)
- LDLR (low density lipoprotein receptor)
- MEFV (MEFV innate immunity regulator, pyrin)
- MTHFR (methylenetetrahydrofolate reductase)
- NECTIN4 (nectin cell adhesion molecule 4)
- NLRP3 (NLR family pyrin domain containing 3)
- NOD2 (nucleotide binding oligomerization domain containing 2)
- NOS2 (nitric oxide synthase 2)
- NUP98 (nucleoporin 98 and 96 precursor)
- PON1 (paraoxonase 1)
- RAE1 (ribonucleic acid export 1)
- RIGI (RNA sensor RIG-I)
- SETD7 (SET domain containing 7, histone lysine methyltransferase)
- SLC6A4 (solute carrier family 6 member 4)
- SLCO1B1 (solute carrier organic anion transporter family member 1B1)
- SPAG7 (sperm associated antigen 7)
- TBK1 (TANK binding kinase 1)
- TNFRSF1A (TNF receptor superfamily member 1A)
- TP63 (tumor protein p63)
- TYMS (thymidylate synthetase)
- VPS4A (vacuolar protein sorting 4 homolog A)
